microRNA set: response to osmotic stress
Species: Homo sapiens
Database: miEAA, miRPathDB GO Biological process mature

microRNAs (11):
hsa-miR-5003-5p hsa-miR-125b-1-3p hsa-miR-223-3p hsa-miR-30a-5p hsa-miR-451a hsa-miR-18a-5p hsa-miR-378a-3p hsa-miR-146a-5p hsa-miR-100-5p hsa-miR-21-5p hsa-miR-200c-3p
